Phenotype: hematopoietic multipotent progenitor cell
Species: Danio rerio
Database: ZFIN single-gene phenotypes, by affected structure or process
Description: A hematopoietic multipotent progenitor cell is multipotent, but not capable of long-term self-renewal. These cells are characterized as lacking lineage cell surface markers and being CD34-positive in both mice and humans.
Identifier: ZFA:0009354
Synonyms: hematopoietic progenitor cell; hemopoietic progenitor cell
Parent terms: is a anatomical entity; is a hematopoietic cell
Aspect: zebrafish anatomy

Genes whose perturbation gives this phenotype (53):
- mib1 (MIB E3 ubiquitin protein ligase 1): (absent) mib1<ta52b/ta52b> ZDB-PUB-160721-5
- tgfbr2b (transforming growth factor beta receptor 2b): (decreased amount) la2Tg; s843Tg + MO1-tgfbr2b ZDB-PUB-160809-6
- ackr5 (atypical chemokine receptor 5): (decreased amount) la2Tg; sd2Tg + MO1-ackr5 ZDB-PUB-210401-3
- cdk9 (cyclin dependent kinase 9): (decreased amount) WT + MO14-cdk9 ZDB-PUB-160816-12
- adora2b (adenosine A2b receptor): (decreased amount) TU + MO2-adora2b ZDB-PUB-150415-3; (decreased amount) TU + MO1-adora2b ZDB-PUB-150415-3
- caspa (caspase a): (decreased amount) WT + MO1-caspa ZDB-PUB-200819-14; (decreased amount) la2Tg + MO1-caspa ZDB-PUB-200819-14
- pdgfra (platelet-derived growth factor receptor, alpha polypeptide): (decreased amount) WIK + MO1-pdgfra ZDB-PUB-170411-2; (decreased amount) pdgfra<b1059/b1059> ZDB-PUB-170411-2
- mecom (MDS1 and EVI1 complex locus): (decreased amount) TU + MO5-mecom + MO6-mecom ZDB-PUB-160918-1
- supt5h (SPT5 homolog, DSIF elongation factor subunit): (decreased amount) supt5h<m806/m806> ZDB-PUB-160816-12; (decreased amount) supt5h<m806/m806>; la2Tg ZDB-PUB-160816-12; (cell population proliferation decreased occurrence) supt5h<m806/m806>; la2Tg ZDB-PUB-160816-12
- mir142a (microRNA 142a): (cell population proliferation decreased occurrence) mir142a<ioz13/ioz13> ZDB-PUB-170214-237; (apoptotic process increased occurrence) mir142a<ioz13/ioz13> ZDB-PUB-170214-237; (decreased amount) mir142a<ioz13/ioz13> ZDB-PUB-170214-237
- vhl (von Hippel-Lindau tumor suppressor): (increased amount) la2Tg; sd2Tg + MO2-vhl ZDB-PUB-170607-11
- gfi1aa (growth factor independent 1A transcription repressor a): (decreased amount) gfi1aa<qmc551Gt/qmc551Gt> ZDB-PUB-160721-5
- tph1b (tryptophan hydroxylase 1b): (decreased distribution) WT + MO1-tph1b ZDB-PUB-170720-18; (decreased amount) WT + MO1-tph1b ZDB-PUB-170720-18
- tfap2a (transcription factor AP-2 alpha): (decreased amount) tfap2a<ts213/ts213> ZDB-PUB-170411-2
- polr3h (polymerase (RNA) III (DNA directed) polypeptide H): (decreased amount) AB + MO1-polr3h ZDB-PUB-160507-8
- dnmt3bb.1 (DNA methyltransferase 3 beta, tandem duplicate b.1): (decreased amount) dnmt3bb.1<y258/y258> ZDB-PUB-160128-4
- tnfrsf1b (tumor necrosis factor receptor superfamily, member 1B): (decreased amount) la2Tg + MO2-tnfrsf1b ZDB-PUB-161220-10
- tnfa (tumor necrosis factor a (TNF superfamily, member 2)): (decreased amount) la2Tg + MO4-tnfa ZDB-PUB-161220-10
- ltv1 (LTV1 ribosome biogenesis factor): (cell population proliferation decreased process quality) ltv1<swu54/swu54>; ioz1Tg (TU) ZDB-PUB-211026-10
- nr3c1 (nuclear receptor subfamily 3, group C, member 1 (glucocorticoid receptor)): (decreased amount) nr3c1<s357/s357> ZDB-PUB-170720-18
- thpo (thrombopoietin): (decreased distribution) thpo<szy6/szy6> (AB) ZDB-PUB-220528-5
- cisha (cytokine inducible SH2 containing protein a): (increased amount) WT + MO1-cisha ZDB-PUB-140520-13; (increased amount) WT + MO2-cisha ZDB-PUB-140520-13
- atf3 (activating transcription factor 3): (increased distribution) atf3<zf3482/zf3482> ZDB-PUB-200606-7
- rps14 (ribosomal protein S14): (non-canonical NF-kappaB signal transduction increased occurrence) rps14<zf3737/+>; la2Tg/la2Tg ZDB-PUB-210826-4; (signal transduction by p53 class mediator increased occurrence) rps14<zf3737/+>; la2Tg/la2Tg ZDB-PUB-210826-4; (translation increased occurrence) rps14<zf3737/+>; la2Tg/la2Tg ZDB-PUB-210826-4; 1 more
- gata2a (GATA binding protein 2a): (decreased amount) gata2a<um27/um27> ZDB-PUB-211001-5
- lpla (lipoprotein lipase a): (decreased amount) lpla<sd51/sd51> (AB) ZDB-PUB-180405-10
- spi2 (Spi-2 proto-oncogene): (cell division decreased frequency) spi2<hkz58/hkz58> ZDB-PUB-221001-3; (increased amount) spi2<hkz58/hkz58> ZDB-PUB-221001-3
- naca (nascent polypeptide associated complex subunit alpha): (decreased amount) naca<t30953/t30953> ZDB-PUB-150929-13
- ada2b (adenosine deaminase 2b): (increased amount) y1Tg/y1Tg + CRISPR1-ada2b + CRISPR2-ada2b ZDB-PUB-240523-11; (decreased amount) la2Tg/la2Tg + CRISPR1-ada2b + CRISPR2-ada2b ZDB-PUB-240523-11
- nelfb (negative elongation factor complex member B): (decreased distribution) nelfb<zf3621/zf3621> (AB) ZDB-PUB-220413-14; (decreased amount) WT + MO1-nelfb ZDB-PUB-160816-12
- smchd1 (structural maintenance of chromosomes flexible hinge domain containing 1): (cell population proliferation decreased occurrence) cz3331Tg + MO1-smchd1 ZDB-PUB-190507-6
- sae1 (SUMO1 activating enzyme subunit 1): (decreased amount) sae1<hkz5/hkz5> ZDB-PUB-150312-6
- tnnt2a (troponin T type 2a (cardiac)): (decreased amount) WT + MO1-tnnt2a ZDB-PUB-110823-3
- ddx41 (DEAD-box helicase 41): (increased amount) ddx41<sa14887/sa14887> ZDB-PUB-210303-11; (increased amount) ddx41<sa14887/sa14887>; cz2010Tg/cz2010Tg ZDB-PUB-210303-11; (epithelial to mesenchymal transition decreased rate) ddx41<sa14887/sa14887>; la2Tg/la2Tg ZDB-PUB-210303-11; 13 more
- nol9 (nucleolar protein 9): (decreased amount) nol9<sa1022/sa1022> ZDB-PUB-151202-3
- il1rl1 (interleukin 1 receptor-like 1): (decreased amount) WT + MO1-il1rl1 ZDB-PUB-200819-14
- jag1a (jagged canonical Notch ligand 1a): (decreased amount) la2Tg; s843Tg + MO2-jag1a ZDB-PUB-160809-6
- nedd4a (NEDD4 E3 ubiquitin protein ligase a): (decreased amount) TU + MO1-nedd4a ZDB-PUB-170214-118
- polr3k (polymerase (RNA) III (DNA directed) polypeptide K): (decreased amount) AB + MO1-polr3k ZDB-PUB-160507-8
- rab5c (RAB5C, member RAS oncogene family): (decreased distribution) WT + MO4-rab5c ZDB-PUB-200422-79
- sart3 (spliceosome associated factor 3, U4/U6 recycling protein): (increased amount) sart3<sm471/sm471>; la2Tg ZDB-PUB-211007-2; (cell population proliferation decreased process quality) sart3<sm471/sm471>; la2Tg ZDB-PUB-211007-2; (apoptotic process increased process quality) sart3<sm471/sm471>; la2Tg ZDB-PUB-211007-2
- nelfe (negative elongation factor complex member E): (decreased amount) WT + MO1-nelfe ZDB-PUB-160816-12
- mfap4.2 (microfibril associated protein 4, tandem duplicate 2): (decreased amount) mfap4.2<imb5/imb5> ZDB-PUB-200719-10
- klf2a (KLF transcription factor 2a): (decreased amount) WT + MO1-klf2a ZDB-PUB-110823-3
- mir223 (microRNA 223): (increased amount) mir223<ya304/ya304> ZDB-PUB-170330-6; (increased amount) mir223<ya303/ya303> ZDB-PUB-170330-6
- jam3b (junctional adhesion molecule 3b): (decreased distribution) jam3b<sa37/sa37>; la2Tg; s896Tg ZDB-PUB-191220-3
- runx1 (RUNX family transcription factor 1): (increased amount) runx1<hg96/hg96>; la2Tg/la2Tg; sd2Tg/sd2Tg ZDB-PUB-210908-15; (absent) WT + MO1-runx1 ZDB-PUB-160721-5; (spatial pattern) runx1<hg96/hg96>; la2Tg/la2Tg; sd2Tg/sd2Tg ZDB-PUB-210908-15
- crcp (CGRP receptor component): (decreased amount) crcp<hkz8/hkz8> ZDB-PUB-160507-8
- ptpn6 (protein tyrosine phosphatase non-receptor type 6): (decreased amount) ptpn6<hu12408/hu12408> (TL) ZDB-PUB-230117-7
- slco2b1 (solute carrier organic anion transporter family, member 2B1): (decreased amount) slco2b1<sa37367/sa37367> ZDB-PUB-220805-4
- tph2 (tryptophan hydroxylase 2 (tryptophan 5-monooxygenase)): (decreased amount) la2Tg + MO2-tph2 ZDB-PUB-170720-18; (decreased distribution) WT + MO2-tph2 ZDB-PUB-170720-18; (decreased amount) WT + MO2-tph2 ZDB-PUB-170720-18
- sox10 (SRY-box transcription factor 10): (decreased amount) WIK + MO1-sox10 ZDB-PUB-170411-2
- apoc2 (apolipoprotein C2): (decreased amount) apoc2<sd38/sd38> (AB) ZDB-PUB-180405-10
